GO term: UDP-glucose transmembrane transport
Species: Rattus norvegicus
Database: Gene Ontology annotations
Description: The process in which UDP-glucose is transported across a membrane.
Identifier: GO:0015786
Parent terms: is a pyrimidine nucleotide-sugar transmembrane transport
Aspect: biological process
Evidence codes: IBA biological aspect of ancestor; IEA electronic annotation; ISO sequence orthology

Genes annotated directly (3):
- Slc35b1 (solute carrier family 35, member B1): involved in, IEA
- Slc35c2 (solute carrier family 35 member C2): involved in, IBA
- Slc35d3 (solute carrier family 35, member D3): involved in, IEA; ISO
